# renal artery obstruction

Organism: Rattus norvegicus
Source: Rat Genome Database disease ontology annotations
Evidence codes: IEP expression pattern; ISO sequence orthology

Narrowing or occlusion of the RENAL ARTERY or arteries. It is due usually to ATHEROSCLEROSIS; FIBROMUSCULAR DYSPLASIA; THROMBOSIS; EMBOLISM, or external pressure. The reduced renal perfusion can lead to renovascular hypertension (HYPERTENSION, RENOVASCULAR).

Genes annotated directly (3):
- Sod1 (superoxide dismutase 1): IEP PMID:17959751
- Apoc3 (apolipoprotein C3): ISO PMID:21613792
- Cd40 (CD40 molecule): disease progression, ISO PMID:23399713

Identifier: DOID:2972
Synonyms: Renal Artery Obstructions; Renal Artery Stenoses; Renal Artery Stenosis
Parent terms: is a renal artery disease; is a kidney disease; is a Arterial Occlusive Diseases
